Relations of Homo sapiens PCNX4 in curated interaction databases, through Pathway Commons

PCNX4 interacts with BRD2 (BioGRID) [PMID 30554943]; CEP63 (IntAct/BioGRID) [PMID 17043677, 31413325]; DISC1 (IntAct/BioGRID) [PMID 17043677, 31413325]; FBP1 (IntAct/BioGRID/HPRD) [PMID 16189514]; FOXN2 (IntAct) [PMID 31585087]; HNRNPL (BioGRID) [PMID 28611215]; MTNR1B (IntAct/BioGRID) [PMID 26514267]; TOP3B (BioGRID) [PMID 35748872]; VIRMA (BioGRID) [PMID 29507755].